Gene set: Human Exc L6 THEMIS SLN
Species: Homo sapiens
Database: Enrichr library Allen Brain Atlas 10x scRNA 2021
Set type: marker genes of a cell type
Resource: https://portal.brain-map.org/

Up-regulated or higher (185):
AAGAB, ACAP3, ACIN1, ACTR3, AEN, AKIRIN2, AP1G2, AP2A2, ARF3, ARK2C, ARL10, AXIN1, AXIN2, B9D1, BCR, BZW2, C19orf12, CA11, CAB39L, CACNA1G, CCDC144A, CCDC144BP, CCSAP, CDC16, CDK10,
CDKL1, CFAP96, CHCHD6, CNRIP1, DCDC2, DENR, DERL1, DIAPH1, DLGAP3, DMTN, DNAL4, EFCAB6, EIF4E, ENSA, FAM117B, FARP2, FEZ2, FIG4, FILIP1L, FRMD6, FSIP1, GATB, GBE1, GLYR1, GNB4,
GOLM1, GOPC, GPR173, GRHL1, GTF2F2, HIPK3, HYDIN, IAH1, IFT122, IFT38, IP6K1, IPO5, IPO8, ITGA9-AS1, JPH4, KDM4B, KLHL22, LOC100128554, LOC100130987, LOC100996724, LOC101927432, LOC101927871, LOC101928451, LOC101929617, LOC102724389,
LOC105369762, LOC105370032, LOC105371832, LOC105373831, LOC105373892, LOC105374503, LOC105374524, LOC105374528, LOC105375044, LOC284395, LRRC37B, MACIR, MAPK6, MBOAT7, MEF2D, METTL16, MKNK1, MLLT6, MRPS27, MYH9, MYOM2, NAF1, NEURL1, NIM1K, NOVA2,
NPHP4, NPM2, NSA2, NSUN6, NUP98, P2RX7, PARG, PARGP1, PDCD10, PDE12, PDE6B, PEA15, PELI1, PHF10, PISD, PITPNM2, PKD1P6, PKIG, PLEKHG5, PM20D2, POU2F2, PPEF1, PPIL4, PPP1R14C, PPP4R2,
PPP4R3A, PRR14L, PTP4A2, PXYLP1, RAB10, RAPGEFL1, RAVER2, RBM4, RC3H1, RNF169, RPL31, RPL37A, RPS6KA5, RSBN1L, RSU1, RTF1, RTN4RL1, SAMD8, SDCBP2-AS1, SEMA4F, SHOC1, SLC35A5, SLC8A2, SMAD1, SMS,
SRSF12, STAG2, STAU1, STUM, STX10, STX5, SUPT20H, SYT5, TAPT1, TAPT1-AS1, TENT4A, TMED8, TMEM150C, TMEM175, TMPO, TNFRSF25, TSHZ1, TTC23L, TTC8, USP32P1, USP37, VKORC1L1, WWC1, WWC3, ZBTB10,
ZBTB44, ZBTB46, ZC3H8, ZCCHC14, ZCCHC17, ZFTRAF1, ZNF706, ZNF846, ZNRF2, ZSCAN31

Down-regulated or lower (9):
CNTN5 CNTNAP5 DLC1 GPR137C IPCEF1 KLF12 MAF PITPNC1 ROBO1
